Organism: Caenorhabditis elegans
Source: WormEnrichr library RNAi Phenotypes WormBase 2018
Set type: genes associated with a phenotype

Genes (10):
baf-1, ran-4, lmn-1, xpo-2, npp-7, ima-2, tag-342, vrk-1, npp-11, npp-6

Gene set: pronuclear envelope defective early emb WBPhenotype:0001030
